ADAMTS10 (Homo sapiens): relations recorded in MSigDB transcription factor motif sets

ADAMTS10 has its expression controlled by FOXA1; LHX3; VSX1; ZBTB18.